Organism: Homo sapiens
Source: Harmonizome dataset GO Biological Process Annotations 2015
Set type: biological process

Genes (196):
AQP2, AURKAIP1, CFL1, CFL2, CHCHD1, DAP3, DNAJC6, DSTN, ETF1, GADD45GIP1, GAK, GFM2, GSPT1, GSPT2, HSPA8, KGD4, KIF14, KIF18A, KIF18B, KIF19, KIF24, KIF2A, KIF2B, KIF2C, MICAL1,
MICAL2, MICAL3, MRPL1, MRPL10, MRPL11, MRPL12, MRPL13, MRPL14, MRPL15, MRPL16, MRPL17, MRPL18, MRPL19, MRPL2, MRPL20, MRPL21, MRPL22, MRPL23, MRPL24, MRPL27, MRPL28, MRPL3, MRPL30, MRPL32, MRPL33,
MRPL34, MRPL35, MRPL36, MRPL37, MRPL38, MRPL39, MRPL4, MRPL40, MRPL41, MRPL42, MRPL43, MRPL44, MRPL46, MRPL47, MRPL48, MRPL49, MRPL50, MRPL51, MRPL52, MRPL53, MRPL54, MRPL55, MRPL58, MRPL9, MRPS10,
MRPS11, MRPS12, MRPS14, MRPS15, MRPS16, MRPS17, MRPS18A, MRPS18B, MRPS18C, MRPS21, MRPS22, MRPS23, MRPS24, MRPS25, MRPS26, MRPS27, MRPS28, MRPS30, MRPS31, MRPS33, MRPS34, MRPS35, MRPS5, MRPS6, MRPS7,
MRPS9, MRRF, MTRF1, MTRF1L, MTRFR, NAPA, NAPB, PEX14, PTCD3, RPL10, RPL10A, RPL11, RPL12, RPL13, RPL13A, RPL14, RPL15, RPL18, RPL18A, RPL19, RPL21, RPL22, RPL23, RPL23A, RPL24,
RPL26, RPL26L1, RPL27, RPL27A, RPL28, RPL29, RPL3, RPL30, RPL31, RPL32, RPL34, RPL35, RPL35A, RPL36, RPL36A, RPL37, RPL37A, RPL38, RPL39, RPL3L, RPL4, RPL41, RPL5, RPL6, RPL7,
RPL7A, RPL8, RPL9, RPLP0, RPLP1, RPLP2, RPS10, RPS11, RPS12, RPS13, RPS14, RPS15, RPS15A, RPS16, RPS17, RPS18, RPS19, RPS2, RPS20, RPS21, RPS23, RPS24, RPS25, RPS27, RPS27A,
RPS28, RPS29, RPS3, RPS3A, RPS4X, RPS4Y1, RPS5, RPS6, RPS7, RPS8, RPS9, RPSA, STMN1, STMN3, STMN4, STMND1, SYNJ1, UBA52, VIL1, VPS4A, VPS4B

Gene set: cellular protein complex disassembly
The disaggregation of a protein complex into its constituent components, occurring at the level of an individual cell. Protein complexes may have other associated non-protein prosthetic groups, such as nucleic acids, metal ions or carbohydrate groups. (Gene Ontology, GO_0043624)
Link: http://amigo.geneontology.org/amigo/term/GO:0043624
